PD217406
Homo sapiens, Probes & Drugs

Targets (4):
- AMPC: biochemical pActivity 4.2
- KEAP1 (kelch like ECH associated protein 1): cellular pActivity 2.5
- NFE2L2 (NFE2 like bZIP transcription factor 2): cellular pActivity 2.5
- RORC (RAR related orphan receptor C): biochemical pActivity 5.7
